Organism: Homo sapiens
Source: TargetScanHuman 8.0
Method: default predictions from seed matches in 3' UTRs; a lower score predicts stronger repression

Cumulative weighted context++ score -0.4 or lower (34):
AC012360.2, ANKRD61, AP3S1, APOO, ARID1B, BASP1, CAMK2N1, CARTPT, CKS2, CWC25, FAM76B, FOXJ3, FUBP1, GABRA5, GAS1, GNG11, GOLM1, HNRNPA0, INSM2, LMO3, LRP12, MARS1, MBD5, METTL21A, NECAB1,
NUDT17, RASL11B, RGS10, SCAMP2, SLC25A12, SPINT2, TMEM170B, VAMP2, ZMYM5

Score from -0.4 to -0.2 (146):
- AAR2 (AAR2 splicing factor)
- AC012215.1
- ACTR1B (actin related protein 1B)
- AHDC1 (AT-hook DNA binding motif containing 1)
- AKAP6 (A-kinase anchoring protein 6)
- ANK2 (ankyrin 2)
- ANKRD17 (ankyrin repeat domain 17)
- APBB1IP (amyloid beta precursor protein binding family B member 1 interacting protein)
- ARPC3 (actin related protein 2/3 complex subunit 3)
- ATAD5 (ATPase family AAA domain containing 5)
- ATP5F1A (ATP synthase F1 subunit alpha)
- ATP5F1B (ATP synthase F1 subunit beta)
- ATP5MK (ATP synthase membrane subunit k)
- AXIN1 (axin 1)
- BCL7A (BAF chromatin remodeling complex subunit BCL7A)
- BCOR (BCL6 corepressor)
- BRD10 (bromodomain containing 10)
- BRD7 (bromodomain containing 7)
- BRINP1 (BMP/retinoic acid inducible neural specific 1)
- BTG1 (BTG anti-proliferation factor 1)
- BTG2 (BTG anti-proliferation factor 2)
- C4orf46 (chromosome 4 open reading frame 46)
- CACNB2 (calcium voltage-gated channel auxiliary subunit beta 2)
- CCNG2 (cyclin G2)
- CDH11 (cadherin 11)
- CDH2 (cadherin 2)
- CHRM2 (cholinergic receptor muscarinic 2)
- CITED2 (Cbp/p300 interacting transactivator with ED-rich tail 2)
- CPLX2 (complexin 2)
- CPNE3 (copine 3)
- CPSF1 (cleavage and polyadenylation specific factor 1)
- CSPP1 (centrosome and spindle pole associated protein 1)
- CTDSPL2 (CTD small phosphatase like 2)
- DACH1 (dachshund family transcription factor 1)
- DCUN1D1 (defective in cullin neddylation 1 domain containing 1)
- DDX5 (DEAD-box helicase 5)
- DDX50 (DExD-box helicase 50)
- DLL1 (delta like canonical Notch ligand 1)
- DYRK4 (dual specificity tyrosine phosphorylation regulated kinase 4)
- EED (embryonic ectoderm development)
- EOMES (eomesodermin)
- FLJ00104
- GABRG2 (gamma-aminobutyric acid type A receptor subunit gamma2)
- GART (phosphoribosylglycinamide formyltransferase, phosphoribosylglycinamide synthetase, phosphoribosylaminoimidazole synthetase)
- GATA2 (GATA binding protein 2)
- GCLC (glutamate-cysteine ligase catalytic subunit)
- GDF6 (growth differentiation factor 6)
- GPC4 (glypican 4)
- GPR176 (G protein-coupled receptor 176)
- GREM2 (gremlin 2, DAN family BMP antagonist)
- GRID2 (glutamate ionotropic receptor delta type subunit 2)
- GSKIP (GSK3B interacting protein)
- GTF2IRD1 (GTF2I repeat domain containing 1)
- HEMGN (hemogen)
- HIVEP2 (HIVEP zinc finger 2)
- HMGXB4 (HMG-box containing 4)
- HS3ST3B1 (heparan sulfate-glucosamine 3-sulfotransferase 3B1)
- IGSF1 (immunoglobulin superfamily member 1)
- IL1A (interleukin 1 alpha)
- IRX3 (iroquois homeobox 3)
- ITGB1 (integrin subunit beta 1)
- KCNK1 (potassium two pore domain channel subfamily K member 1)
- KIAA0408 (KIAA0408)
- KIF18A (kinesin family member 18A)
- KPNA4 (karyopherin subunit alpha 4)
- LRIG1 (leucine rich repeats and immunoglobulin like domains 1)
- MAML3 (mastermind like transcriptional coactivator 3)
- MAP7 (microtubule associated protein 7)
- MBNL2 (muscleblind like splicing regulator 2)
- MCTP1 (multiple C2 and transmembrane domain containing 1)
- MEF2C (myocyte enhancer factor 2C)
- MLLT10 (MLLT10 histone lysine methyltransferase DOT1L cofactor)
- MRPL49 (mitochondrial ribosomal protein L49)
- MYCBP2 (MYC binding protein 2)
- NAB1 (NGFI-A binding protein 1)
- NCAPH (non-SMC condensin I complex subunit H)
- NDNF (neuron derived neurotrophic factor)
- NECTIN3 (nectin cell adhesion molecule 3)
- NECTIN4 (nectin cell adhesion molecule 4)
- NEO1 (neogenin 1)
- NFKBIA (NFKB inhibitor alpha)
- NIPBL (NIPBL cohesin loading factor)
- NRXN3 (neurexin 3)
- NUCLEOLIN (nucleolin multifunctional protein)
- NUDCD1 (NudC domain containing 1)
- PAIP1 (poly(A) binding protein interacting protein 1)
- PAPSS2 (3'-phosphoadenosine 5'-phosphosulfate synthase 2)
- PARVA (parvin alpha)
- PCNP (PEST proteolytic signal containing nuclear protein)
- PDE7B (phosphodiesterase 7B)
- PDK4 (pyruvate dehydrogenase kinase 4)
- PFN2 (profilin 2)
- PGRMC2 (progesterone receptor membrane component 2)
- PHF2 (PHD finger protein 2)
- PIK3R1 (phosphoinositide-3-kinase regulatory subunit 1)
- PITX2 (paired like homeodomain 2)
- PKIA (cAMP-dependent protein kinase inhibitor alpha)
- PPP1CC (protein phosphatase 1 catalytic subunit gamma)
- PPP3CA (protein phosphatase 3 catalytic subunit alpha)
- PRDM12 (PR/SET domain 12)
- PTCH1 (patched 1)
- RALGPS1 (Ral GEF with PH domain and SH3 binding motif 1)
- RASSF8 (Ras association domain family member 8)
- REEP1 (receptor accessory protein 1)
- RGS17 (regulator of G protein signaling 17)
- RNF214 (ring finger protein 214)
- RORA (RAR related orphan receptor A)
- SACK1B (scaffolding CK1 anchoring protein B)
- SAT1 (spermidine/spermine N1-acetyltransferase 1)
- SERPINB7 (serpin family B member 7)
- SERTAD2 (SERTA domain containing 2)
- SH2B3 (SH2B adaptor protein 3)
- SNRPB2 (small nuclear ribonucleoprotein polypeptide B2)
- SNX9 (sorting nexin 9)
- SP3 (Sp3 transcription factor)
- SPIRE2 (spire type actin nucleation factor 2)
- SRPK2 (SRSF protein kinase 2)
- SRSF3 (serine and arginine rich splicing factor 3)
- STAM (signal transducing adaptor molecule)
- STK24 (serine/threonine kinase 24)
- STT3B (STT3 oligosaccharyltransferase complex catalytic subunit B)
- SUSD6 (sushi domain containing 6)
- SUV39H1 (SUV39H1 histone lysine methyltransferase)
- TCF7L2 (transcription factor 7 like 2)
- TIA1 (TIA1 cytotoxic granule associated RNA binding protein)
- TM2D3 (TM2 domain containing 3)
- TMEM106B (transmembrane protein 106B)
- TNFAIP8 (TNF alpha induced protein 8)
- TNFSF11 (TNF superfamily member 11)
- TPM3 (tropomyosin 3)
- TRAF3IP2 (TRAF3 interacting protein 2)
- TSC22D2 (TSC22 domain family member 2)
- TSLP (thymic stromal lymphopoietin)
- TSPAN3 (tetraspanin 3)
- UBE2E2 (ubiquitin conjugating enzyme E2 E2)
- UBE2G1 (ubiquitin conjugating enzyme E2 G1)
- UBE2V2 (ubiquitin conjugating enzyme E2 V2)
- UCK2 (uridine-cytidine kinase 2)
- WBP11 (WW domain binding protein 11)
- YIPF4 (Yip1 domain family member 4)
- ZFAND5 (zinc finger AN1-type containing 5)
- ZIC2 (Zic family zinc finger 2)
- ZMYND8 (zinc finger MYND-type containing 8)
- ZNF384 (zinc finger protein 384)
- ZNF532 (zinc finger protein 532)
- ZNF706 (zinc finger protein 706)

Score weaker than -0.2, or not scored (616):
MEMO1, STK4, FZD3, PPP1R10, HIF1A, UBN2, FBXO32, MEX3A, ZNF618, MED26, ENDOD1, NLGN1, NOL4L, PDS5A, ELF3, NLGN3, TTC7B, RPS6KA5, CLSTN1, EVI5, BPTF, GABRA1, SP1, NR2C2, ARK2N,
PPP2R5C, RFTN2, CAMKK2, SNIP1, HSPA12A, MBD2, GOLGA1, SRGAP1, ETF1, NDUFC2, SPNS2, P4HA1, NSG2, VPS13D, IRF1, UBE3A, C3orf80, VGLL4, STAT5B, TBC1D30, KIAA1671, BAZ1B, ANP32B, ZBTB11, RREB1,
FGF19, LIMCH1, ZFHX3, BAZ2A, PIGV, SLC26A4, TMPO, DRGX, LRRC8C, SERTAD4, ZNF507, TMEM170A, USP7, MALT1, TNRC6B, FBXL4, KIF1B, CNNM2, PDPK1, KDM6A, RPS6KA3, POLH, ADGRL3, ZNF385B, SLIT2,
PRR12, PIMREG, VASH2, CDK12, PTPRD, PSMD11, STARD13, ASB7, VANGL2, DIP2C, NDST1, RXRA, AGO1, LPP, SUFU, SLC35D1, EIF5B, ANO4, ZNF641, CAMSAP2, TBC1D8, SPAST, CELF2, BSN, RAB2A,
SOX5, SFXN5, NR1D2, RAD52, ANGEL2, ENTREP2, LIN52, SRSF11, UBP1, TBC1D4, LSAMP, EPHA7, GIT1, GRIN2A, ZBTB16, TMED7, PPP1R2, JAKMIP2, TANC2, PRKD3, ABR, CXXC4, YY1, CLPX, TFR2,
CDC73, MYT1L, MAML2, SRPX, GABRB1, LMBR1, FUT9, SHC3, WDR37, HELZ, CXADR, SMARCA5, ZNF516, B3GAT2, MAP3K1, COBLL1, PITPNM3, PDE4D, CCNY, ARFGEF1, RRP1B, CHMP1B, SLC71A1, RAB3C, GRIN3A,
NSUN4, NMNAT2, CSNK1A1, RPE, ZNF436, MXD1, SETD9, AKAP12, DMD, UNC5C, TOP2B, GOLM2, POU3F1, TMEM26, HK2, KIF2A, SCRIB, CREBBP, RAB11FIP1, KDELR2, RASD1, CARM1, MINAR1, METTL8, FBRS,
ROBO2, MFSD6, NMT1, PIK3C3, SETD7, ARIH1, NETO2, SOCS5, LZTS2, LPCAT1, MSH2, SOCS7, ELF1, TRHDE, NCOA1, KAZN, SOX1, PALS2, GCA, NUFIP2, THSD7A, PPM1A, MED13, BRMS1L, DNAJC14,
TAOK3, DNMT3A, COG3, ORMDL2, DNAJA2, NRDE2, FZD4, GNB1, TRIM2, GRM5, MED1, DHX36, MFN1, CTNND2, PBX3, SETD1B, PPP2R5D, SV2B, POU4F1, REEP5, ATG14, CRTC1, KDM5B, FBXO21, L1CAM,
CCNT2, DIMT1, SEL1L, SSBP2, OSBPL6, RNF150, FOXO3, STX16, CYRIB, GPR37L1, KCNIP4, GPR63, ETV3, SLC6A6, USP6NL, FTO, ORC4, KIF24, PCDH18, TBC1D22B, CTDNEP1, CMTM4, SVEP1, THBS1, MAP2K6,
ELMO1, ROPN1, ZC3H12B, NCOA7, RAB10, RBM12, SHISA6, SLC8A1, VGLL3, DAB2IP, HIPK1, LARP4, GLUL, NEGR1, NADK, GFRA2, SYNE1, SDC2, ARHGAP44, SPRED2, MTDH, LZTS1, STIM2, DENND2B, SLF2,
CUL3, MINDY2, ZNF638, ABHD17A, PHAF1, CADM2, PAPLN, LRP6, KLF3, PDGFA, SF3B3, NRG2, ZBTB7A, TRPS1, NAA25, ANKRD52, KCMF1, HHIP, TNIK, IGSF10, HMX3, CISD3, COL8A1, EMSY, FBRSL1,
SETD1A, MED13L, OTUB1, CHSY3, ADARB2, KCNJ6, USP32, ARHGAP5, PANK3, EPG5, DIP2A, SLC7A14, PDGFC, TMEM132B, MAP3K2, ZC3H6, ERN1, ITGA10, RBM26, MAPK1, SLC22A23, DGKD, PAX9, PCNX1, KCNK5,
GALNT10, MAP1B, RNF125, DRC5, DNAJC13, TCF21, ACTR10, GBF1, PRPF38B, MARCKS, FGF7, FLT3LG, MED17, FAM133B, GREM1, INSR, ZNF800, OPCML, PRKCA, ABI2, ZMYND19, DAB1, EIF5A2, LMNB2, HIVEP3,
PBX1, ZNF831, TTN, TOGARAM2, BBX, ZNF148, EIF4E, CCDC93, SH2D3C, GNPTAB, SIN3A, GABPB2, SWAP70, SBNO1, PARP8, ADAMTSL1, CTNND1, SCAMP5, GRIN2B, ETV5, SYNE2, SMC6, TOR1AIP2, BMPR1A, ING1,
C19orf44, ZMIZ1, KLF7, SERTM1, IMPACT, GGACT, RASGRP1, TLE4, SMARCC1, SEPTIN7, NSL1, PDPN, BTAF1, THAP11, CSRNP3, MYLK2, XKR4, MADD, WWC1, GAD1, CENATAC, DENR, FBXO33, PLEKHA8, SPRYD3,
SCN1A, SLC35E1, NUDT4, PUM2, YARS2, HTR2A, HID1, DGKI, ETNK1, PDE11A, CRISPLD2, EXPH5, PPP3CB, XPO4, FGD4, DENND4C, ENAH, FLNB, GRAMD1B, HNRNPDL, RNF185, USP14, ATAD2B, ZZZ3, WNT5A,
HMGCR, MARK4, AFF3, FGF2, ZMIZ2, CRTAP, ONECUT2, PPP2R2C, STUM, LRRC40, CENPP, STRN, SALL1, DGKH, PURG, EMILIN2, KCTD15, BACE1, MON2, WASF3, ADAM23, ZBTB20, ARHGEF17, TMEM178B, PAG1,
FAM204A, PDE1C, PIKFYVE, SIPA1L3, PREX1, ATXN2, NETO1, DCUN1D3, ZNF281, RIC1, MYCL, RDX, RBIS, MTPAP, KDM3A, RAB5C, LMTK2, SCYL1, ASXL2, DORIP1, LRRTM3, HP1BP3, BHLHE41, RAPGEF2, TMEM151B,
NUDT21, CYTH3, TOX3, FBXL3, TCF4, TGFBRAP1, NOL7, KCND3, MSH6, MCTS1, ENTPD6, ACAP2, FRMPD3, UBE2F, KCNJ10, ANKRD12, E2F3, CYFIP2, RIMS3, SLC10A7, DDX3X, TLK1, AKAP1, ADNP, NFATC2,
MBNL3, ANKRD50, FXR1, HMGCS1, TM9SF3, VSX2, RUNX1T1, ROR2, SPEN, IKZF1, HNRNPA3, CHUK, RYBP, SRF, EIF4B, RPL29, WDR43, NAV2, PURB, FBXW11, AGFG1, HERPUD2, SEC63, MTMR3, IPO7,
EGFR, LRRC55, KDM2B, PPTC7, ZFX, SCML2, PLEKHG3, SHOC2, PHF12, TMTC1, HECW2, CASD1, INTS8, CBX8, GNB4, DNAJC21, FNIP1, GPRIN3, ATP2A2, CREB1, RBBP5, GJC1, NPAS3, CCDC85C, UNC5D,
TRIP10, IGSF9B, DKK2, FLRT2, TNKS2, BNC2, EML6, ITPRIPL2, RNF181, PITPNM2, RASAL2, DCLRE1C, HSPD1, ELMO2, VSIG1, SP4, CLASP1, SCRN1, SRSF10, MGAT3, PLEKHA7, TRAM2, SMG1, ZNF704, ARHGAP12,
EFNA3, ROCK1, MARK1, NRK, TXNDC17, LAMP1, FRMPD4, OSBP2, ESRRG, ATAD2, DLG2, KCNAB1, LRWD1, MTSS1, FMNL2, SYVN1, ESRP2, RBM23, GDNF, UBE2Q1, EXT1, ZZEF1, XPO7, PSD3, LTBP3,
ABTB2, USP8, HIC2, ANKRD28, SLC25A26, OVOL1, USP2, PSD2, VPS35, AK5, FAT3, MAP4K3, FZD5, DNM1L, KAT6A, SCYL3

microRNA family: miR-493-5p (seed UGUACAU)
Members: hsa-miR-493-5p UUGUACAUGGUAGGCUUUCAUU
